# tftc-5 (General transcription factor 3C polypeptide 5)

Organism: Caenorhabditis elegans
Source: GTRD 18.06
Method: at least one ChIP-seq meta-cluster of the factor in the promoter, -1000 to +100 bp from the transcription start site

Bound genes (1235):
Y59A8B.t2, F22F1.2, C47A10.t4, C14F11.16, F22F1.9, T07D10.12, C51F7.3, C38C6.9, Y113G7A.t3, Y69A2AR.41, C04E7.t1, H41C03.3, Y38E10A.t3, E01H11.t1, F42G2.10, W09G10.t1, F10C1.17, Y105C5B.t1, Y37B11A.5, agt-2, F38E11.14, F56D12.t3, F52D10.7, T28D6.t1, F14B6.t2,
F14B8.t1, Y70C5A.t1, C40C9.9, K11E4.t2, K04C2.t2, Y66D12A.29, T19C4.19, tasp-1, Y25C1A.t2, R12C12.13, Y43F4A.5, F56F4.11, F15G9.t1, sls-2.4, ZK783.t1, Y116F11A.8, K09E9.1, pkd-2, Y53C12A.12, ceh-2, ZK622.t1, col-104, clec-103, F31F7.5, C34C12.8,
T25E4.t1, T04A8.17, F22F1.7, F35H8.10, F22F1.t7, Y39E4B.6, C17D12.8, R12C12.6, D1046.t1, F55F3.8, F19H8.6, Y38E10A.22, set-21, F41D9.t3, syf-2, Y7A9D.65, Y53G8AM.8, ZK783.8, C28A5.11, Y40A1A.3, T28D6.t2, C14B9.t1, F47G6.t1, E03E2.t1, F49D11.t1,
rps-12, nduc-2, C24H11.t1, T28F2.t1, fbxb-85, Y73F8A.1165, fut-4, F12D9.t6, F42H10.17, C04A2.t1, ftn-1, spp-26, pqn-71, C44B7.t1, 21ur-1139, 21ur-10941, F22F1.t4, B0212.7, F49D11.12, Y60A3A.32, Y39B6A.t10, ZK507.t1, rte-1, F25F6.t1, T07H6.t2,
C48C5.t3, C16C8.t1, F33G12.t1, mdt-19, T04D3.t4, lgc-11, ZK546.18, F52H2.t2, ZK678.t5, T01B4.4, ZK484.9, C33G3.12, C16H3.7, F21C3.t1, F52H2.t1, F49D11.t2, Y43F8C.18, K01A11.t1, C48C5.t2, pdhk-2, Y54G2A.65, 21ur-15409, Y39B6A.81, 21ur-11359, F23A7.t1,
D1009.t1, ZK154.t5, Y23H5B.10, 21ur-13268, C12C8.5, K09A11.t1, Y53C10A.17, spcs-3, C30E1.t1, C52E12.t1, W03C9.11, clec-2, 21ur-12485, ZK1067.t1, R12G8.1, mrpl-23, Y92H12A.t1, 21ur-12218, Y51H7BR.9, C12C8.t1, H17B01.t4, Y113G7B.15, C53C7.t1, T10B10.t1, set-16,
ZK265.10, F18C5.13, K11E4.t1, Y65A5A.t2, T01B4.6, R04A9.t1, srpa-68, srh-269, F57A10.2, C02B4.t1, M57.t1, C14F11.t1, Y23H5B.7, C44B7.15, M01E10.t2, Y37A1B.334, T26E3.16, F19H8.t1, T10B10.14, F12D9.7, K11H12.13, Y22D7AL.6, F28H6.t1, cap-2, rga-2,
F02H6.72, Y51H4A.t4, F28F8.t1, Y69A2AR.t2, K11E4.t3, F28F8.11, Y66D12A.t1, Y57G11B.t1, F28F5.t1, F25F6.3, 21ur-10649, lim-8, M02F4.t2, H04D03.5, F59C12.11, K10H10.11, T22F3.t1, tub-2, F25F6.2, T21H8.t1, C51F7.4, 21ur-8844, ncs-5, W01D2.7, sre-23,
C02D4.10, F58F6.t1, Y54G2A.45, C56G7.t1, T07D10.t1, BE0003N10.t5, BE0003N10.t4, C27A12.12, F18C5.t1, F12D9.t4, alg-5, try-3, W10G11.t1, K01A12.9, ZK970.11, F55F3.t2, F46G11.19, ogt-1, C17D12.t1, Y57E12AL.6, C54E10.t5, C44C11.t1, wve-1, K11E4.11, pars-2,
col-72, clc-26, B0399.t10, nfm-1, ZK994.t3, knl-3, R04E5.t5, Y59A8B.t3, shc-3, D1073.2, F28H6.t5, F46G11.t2, T10B9.11, Y66D12A.28, E04F6.6, rab-18, F12D9.5, C52G5.t1, D1073.3, R04D3.t3, Y53C12A.t1, T28F4.1, 21ur-4291, C27A2.t1, B0350.73,
Y25C1A.6, K11H3.t2, C42D8.t1, C24G6.10, H09I01.4, F14F7.6, T04F8.15, C05D2.17, Y113G7A.t2, ZK678.11, W08G11.6, C02B4.t2, tbx-32, R04E5.13, C13B4.5, gst-27, C17D12.t2, F02E11.t1, B0344.5, Y59E1B.t2, Y57E12AL.1, Y47D3A.32, F59C12.7, 21ur-6749, K07C10.5,
K11H3.11, sec-15, T25B6.10, Y105C5A.1276, R01H5.2, F09E5.3, K05G3.t1, 21ur-4843, C33A11.t1, F42F12.t1, oac-1, rpr-1, Y75B12B.11, Y71A12B.8, ZK154.8, Y55F3BR.16, twk-13, F08G5.t2, 21ur-14051, F17E5.2, T22A3.11, F15G9.t2, ZK622.8, Y25C1A.t1, C39D10.14,
cel-1, Y119D3B.24, ddp-1, C12C8.t2, F02D10.t2, rsp-1, 21ur-12119, 21ur-356, twk-10, F42H10.t1, K02B12.11, Y87G2A.18, K07C10.t1, W09G10.t2, spe-9, elmd-1, 21ur-15210, F22B7.t5, M163.20, H08J11.t5, C15C6.5, Y4C6B.t1, rtw-6, F25F6.4, F59C12.t3,
C46C2.8, W02G9.t1, F08G5.18, T28D6.11, Y49E10.32, Y40C5A.16, ints-4, F42H10.10, F28H6.t6, ZK994.t2, R11B5.11, F57F5.t1, B0344.t3, Y22D7AR.t1, F48F5.6, K04G7.1, T23F1.t1, Y70C5A.5, 21ur-15031, C16B8.t2, rte-2, Y116F11A.t1, C16H3.6, R12E2.17, T26C11.t1,
C17D12.5, C14B4.2, C35E7.t1, F02H6.t1, Y55F3BR.6, C14C10.8, ZC412.12, cyc-1, rfgp-1, nssp-13, 21ur-13723, C06B8.t3, F36D4.t2, F22F1.6, F34H10.7, F52E10.7, col-185, F08G5.t3, C41C4.15, ttc-7, clec-126, clec-115, C14F11.14, F30H5.4, Y43F8C.22,
anr-50, T28D6.10, C54E10.t1, C25F6.t3, idpp-5, cyp-33D3, F59C12.10, F49C5.14, ZK643.9, Y7A5A.t2, rps-28, C43G2.t1, Y54G2A.t2, nas-10, T23H4.t1, C05G6.t1, W01C9.6, srpr-2.1, Y43D4A.5, his-68, K12H4.5, lev-9, K02B12.t1, F26E4.16, F52C9.10,
21ur-1645, tag-65, F14B4.t2, T01B4.t4, lin-53, C16C8.t2, sup-5, R04F11.t1, T06H11.t2, T01B4.t2, K01A12.t4, Y43F8C.t9, sec-61.B, C09B9.t1, T13C5.6, K09C8.t1, mans-3, mig-39, F15B9.t1, C53B7.8, T01B4.7, F01G12.t1, 21ur-3718, lpd-9, F59C12.9,
F14B4.4, Y43D4A.t2, srpr-3, B0395.t1, F33D11.15, F54E7.11, C16D9.12, wrt-3, T10B5.3, Y7A9D.t2, R11B5.t1, K08E7.11, C37A2.t1, T23F1.8, C18H7.16, mrpr-1, 21ur-13616, vab-19, Y65A5A.t3, Y82E9BR.t1, C25F6.1, C56G7.4, C16B8.3, T28D6.15, Y7A9D.66,
Y51H7BR.t1, Y71H2AM.20, C29F7.t3, T23F1.t2, Y54G2A.76, F22B7.t3, Y57A10B.8, Y38E10A.t1, mir-4936, M02F4.12, B0285.16, flp-23, F34H10.t1, nduf-9, B0212.t1, 21ur-6292, F11H8.t1, Y110A2AL.1, T08B2.13, T27A3.12, mrck-1, R11.t4, rpl-22, T04C10.8, 21ur-7009,
rtw-5, C24H11.13, F49C5.15, T19C4.17, C28A5.12, T04C10.7, F36D4.10, F39F10.2, T08B2.t1, F49C5.t4, K04C2.10, sri-5, K02C4.2, Y92H12A.8, F42G2.t1, drr-2, Y67D2.t1, F49C5.t2, Y119D3B.t1, Y39B6A.t8, F42G2.9, ajm-1, K07A1.t1, C27H5.9, F56D12.t2,
Y7A5A.t3, C04A11.t1, Y75B12B.12, Y43F4A.6, H35N09.t1, npp-14, Y53C10A.18, pygl-1, 21ur-6932, dhs-8, cpr-9, C40C9.t2, 21ur-5535, K11E4.9, 21ur-13202, 21ur-10547, C50A2.t1, ska-3, F42A10.12, Y22D7AL.t4, W02G9.7, T02E1.9, F23D12.t2, B0228.t1, Y37E11C.3,
Y43F4A.t2, T03F7.14, Y46E12A.11, Y37A1B.t1, R04E5.14, fbxl-2, F41A4.t1, eelo-2, Y77E11A.19, ZK678.t1, Y17D7B.4, T26E3.15, B0350.t1, 21ur-5223, hsr-9, Y43D4A.t1, Y38F2AR.14, sls-2.2, T28F2.1, C14B9.14, F36H1.17, F46G11.t1, C18A11.t1, cox-6B, Y43F8C.t2,
Y113G7B.t2, C06G1.t1, F28H6.t3, 21ur-6465, M01E10.t1, C14B9.t2, R04E5.16, C11E4.8, jhdm-1, clpp-1, T06H11.17, ftt-2, linc-75, F38E9.t2, gfi-3, F11A10.9, C02B4.3, ZK622.4, D1009.7, T09B4.t2, T14F9.13, ZK970.t3, Y59E1B.5, srh-233, cyc-2.1,
C41C4.9, Y110A2AL.18, R11.t2, C49A1.14, 21ur-2888, K02D7.t1, F12D9.t3, Y53F4B.48, C38C6.t1, F35A5.t1, srd-44, Y53G8B.t5, kvs-3, C33G3.t2, C39D10.1, fbxb-58, Y24D9A.10, R11B5.12, K04C2.t3, Y6B3B.1, 21ur-3995, T28B4.t1, W10G11.t2, 21ur-7544, Y113G7A.t5,
ran-5, K02E7.t1, F56D12.t4, Y113G7A.t4, F14B6.t1, C40C9.8, F56C3.t1, F35A5.10, his-67, F52E10.t5, sms-3, ZK899.t1, Y22D7AL.t6, Y73B6BL.283, H09I01.2, Y81B9A.1, C40H5.13, Y39A1A.21, 21ur-5867, K02A4.4, 21ur-10433, C03A3.t1, F32B4.8, Y73B6BL.t1, ZK154.6,
F12D9.18, W01D2.9, K02D7.8, T22F7.t1, F22G12.t1, Y105C5A.t1, W02A11.t1, T06C12.16, C35B1.t1, C28A5.10, T27A3.9, cox-5B, C17D12.15, Y73F8A.1164, F58D5.t1, Y4C6B.98, Y49E10.t1, Y110A2AL.t1, Y67D2.t2, F53F8.t1, spig-12, T21B4.t1, 21ur-773, Y92C3A.t2, ccz-1,
F54E7.10, F39B1.t1, F31B12.3, 21ur-2152, C47C12.8, ZK970.t2, 21ur-8627, C12C8.t6, C13B4.t1, dld-1, T23F1.9, T01B4.t1, Y39G10AR.24, Y94H6A.t1, BE0003N10.t3, F52H2.10, F41D9.15, Y54G2A.70, C02F12.t1, R04E5.t6, ZK816.9, T01C1.9, ZC412.t2, 21ur-5629, F49D11.13,
pqn-94, C40H5.t1, Y73F8A.t3, Y40C5A.17, T04D3.t3, Y25C1A.8, Y65A5A.t1, ZK484.10, lgc-52, Y43F4A.t1, F28F8.t3, ZK154.t4, T01B4.t3, F46G11.11, Y6B3B.13, C11G10.3, sup-21, C43G2.30, Y51A2D.32, F48E3.t1, F26E4.14, hrpl-1, B0523.6, F52H2.14, K02A4.9,
sup-7, F36A2.7, T10B9.12, C47E8.t1, H06A10.t1, C24H11.2, K04A8.t3, K11C4.6, C04C11.8, 21ur-3824, wip-1, ZC412.5, C41C4.11, C28G1.8, C54E10.3, C39D10.t1, ZC449.10, B0344.t2, ZK1321.4, chst-1, F15G9.8, F41D9.t2, B0393.10, T24H7.6, C49A1.16,
srh-267, Y105C5B.t4, Y53G8B.2, twk-5, 21ur-7265, 21ur-2298, C17D12.t3, ZC455.t1, F10C1.t1, F09B9.t2, C16B8.t1, H35N09.3, linc-44, 21ur-944, C56G3.3, znf-782, K01A12.5, Y7A9D.t1, C48C5.6, C42D8.14, mma-1, mrps-28, T04D3.t1, cutl-23, T03G6.t1,
T01B4.8, C52E12.8, mom-1, C14F11.29, 21ur-1058, 21ur-9818, C03A3.8, W03G11.t1, ntl-11, F11A1.t1, larp-1, F59C12.t2, F44A2.10, ndx-1, ZC15.11, Y69H2.t1, Y22D7AL.7, F53F8.10, Y92C3A.9, Y55F3BR.t1, 21ur-14492, C15C6.t1, F56F3.10, W09D6.t1, ZK1067.10,
T08A9.15, Y43F8C.3, ify-1, C16D9.t2, K09E9.5, cbl-1, icd-1, K11E4.t5, F56F4.10, cox-5A, K11H12.12, BE0003N10.t2, nhr-47, H08J11.13, ZC455.14, Y65A5A.t4, egg-5, dnj-19, C01C4.5, trap-3, Y54G11A.2, ncx-1, rpl-7A, C14F11.26, K01A12.t2,
F28F8.12, 21ur-5470, F08G5.3, BE0003N10.t6, Y54G2A.t5, 21ur-6489, C56C10.15, K04C2.t1, W04A4.7, F52C9.t1, Y116F11A.9, F28H6.t2, snt-6, nhr-255, F31B12.6, hrpr-1, 21ur-14027, mdt-6, srh-16, 21ur-14033, 21ur-12097, rsr-1, 21ur-13979, T10B10.t2, R11.t3,
21ur-10890, C14B9.13, lgg-1, 21ur-5229, Y73F8A.t1, C03F11.4, Y60A3A.23, F28F8.t2, srpr-2.2, K06G5.6, T21H8.7, B0285.t1, K01G5.10, K03H6.t1, F55G7.6, F33D11.t2, M01E5.8, F29C4.t1, K11E4.t6, F02D10.12, F49E2.t1, C04E7.7, C16B8.t3, Y54G2A.44, F55A11.13,
Y39A1A.22, Y71A12B.24, dnj-9, K08E7.t1, K11H3.9, Y65A5A.25, rsl-24D1, Y7A9D.64, C40C9.6, Y39G10AR.26, T19B4.8, F11A1.t2, anmt-2, T08A9.t1, rps-19, C10C6.8, C06B8.15, F28H6.7, C52E12.t2, Y6B3B.12, mics-1, M01E5.t1, T09B4.t1, F36D4.4, W06D4.9,
T28D6.13, C25F6.t2, K11C4.7, C27H6.5, C53C7.t2, K06A4.t1, F55F3.t1, gcy-33, 21ur-5640, C54E10.6, F52D10.12, sor-3, F31B12.t1, R11.t1, W09D6.t2, C28A5.t3, 21ur-1888, K04C2.11, R01H5.t1, C28G1.2, C18A11.t2, F31F7.6, T03F7.8, K03B8.t1, F15D3.t1,
F12D9.t1, mir-8189, par-2, R04E5.t2, Y39B6A.70, fbxb-100, T07H6.t1, C52E12.t3, 21ur-3653, F17H10.t1, rsp-2, K09C8.11, R04E5.17, T06E8.6, Y24D9A.9, T16D1.t1, T21B4.18, mrpl-12, F29C4.12, Y7A5A.19, C54E10.11, F41D9.t1, Y54G2A.t4, F25H5.9, F43C9.5,
nra-2, K11E4.10, 21ur-12952, T25B6.t2, F17H10.8, K11H12.8, F56F3.11, F14F7.t1, F44A2.t1, Y54F10BM.9, ZK678.t2, Y110A2AL.t2, Y22D7AL.17, T22B2.9, C11E4.t1, srpr-1.2, 21ur-9042, K02A4.t1, F40B5.2, C44C11.6, haf-3, Y104H12A.t1, Y53G8B.t4, F17A2.t1, cogc-3,
F55F3.6, rpl-18A, M163.11, T26E3.13, mir-4806, C16H3.t1, F22F1.5, W09D6.10, K08B5.5, 21ur-753, F46G11.14, gmps-1, C09B9.80, K01A12.t5, mpz-3, C40C9.t1, M02F4.t1, D1046.11, fust-1, Y65A5A.1, gpap-1, eif-3.C, F47E1.t1, T15B12.t1, F42A10.t2,
aat-3, 21ur-4788, serp-1.1, hmg-1.2, T25E4.3, W05B2.13, K06A4.13, Y39B6A.43, ZK816.8, K08B5.4, T01C1.t1, F38G1.t2, B0395.10, D1046.6, F02D10.14, 21ur-13029, cdc-48.1, ZK622.6, ZK994.11, C48C5.t1, tyr-3, tos-1, F55A11.10, F12F6.17, ifet-1,
W06D4.t1, C04A2.11, Y59A8B.24, C12C8.t3, C11G10.t1, ZK816.3, F09B9.7, 21ur-1261, T19C4.t1, Y97E10C.t1, nssp-72, F09B9.t1, W05B2.8, ZK154.t3, irld-49, Y54G2A.t3, sls-2.9, T19B4.9, ZK899.10, T04D3.10, K08B5.t1, F44A2.13, F39B1.5, rgs-4, T04D3.t2,
C04G6.12, F56F3.t1, 21ur-13318, kbp-4, hex-3, twk-21, F55A11.11, Y55F3AR.2, Y7A9D.63, ZK563.t1, ZK970.t1, Y39B6A.t9, M106.6, F42D1.t1, K10H10.14, T14F9.t1, F12D9.t2, Y113G7A.t1, M01E10.5, R11.7, ZK899.9, K08E7.12, T22F3.t4, srpr-1.1, C54E10.10,
trm-61A, 21ur-10803, R02E12.t1, C03F11.t1, ZK380.4, C24G6.12, W02H3.t1, C54E10.t3, 21ur-7385, C44B7.11, ZK994.7, F42F12.14, C02D4.8, F22B7.15, K03B8.18, rps-3A, F32A6.12, F32A6.t1, F23D12.t1, 21ur-5279, K07A1.19, W09C5.12, ZK563.8, C17C3.22, rocf-1,
vps-32.1, F35H8.t1, F15B9.14, Y7A9D.t3, Y105C5B.1415, K02A4.t2, erh-1, T08B1.1, F32B4.t1, cct-8, F41A4.3, Y22D7AL.t2, Y22D7AL.t1, F22F1.t3, R144.16, W09G10.t3, H08J11.t4, 21ur-15662, C06A1.9, F28H6.8, F08G5.t1, 21ur-5743, C14F11.31, pcrg-1, Y38E10A.24,
B0344.3, C49A1.17, F55G7.t2, T06H11.18, Y71F9AM.7, K08B5.t2, R04E5.t3, F28F8.t4, K11E4.7, W03C9.t1, Y39A3B.t1, W04A4.8, F43C9.t1, ZC449.t1, W03C9.9, 21ur-9015, F19H6.t1, W01D2.3, Y17G9B.5, C12C8.t5, rte-4, T14B4.t1, ZK622.1, 21ur-11678, F47E1.13,
ZK994.9, K05F1.6, R06C1.4, C02B4.8, W02G9.9, F10C1.t2, H06A10.3, Y87G2A.1, W02G9.t2, sup-24, M163.t2, gcy-35, aqp-9, mir-51, C16D9.t3, ZC412.t1, rpl-3, T09F5.t1, F56F4.t2, 21ur-10291, F38E9.10, rpl-35, C29F7.2, C29F7.t2, F42A10.t1,
T18D3.t1, F22F1.t6, T03E6.13, C27A2.10, 21ur-4225, C05D2.16, T04F8.t1, C47A10.t2, Y65A5A.26, scpr-1, B0244.t2, 21ur-8258, T28B4.14, F22F1.t5, Y4C6B.3, Y38F2AR.16, T04D3.5, H08J11.11, C28G1.t1, F25F6.t2, Y41D4B.4, C16D9.14, Y7A9D.62, H08J11.t3, R166.7,
epn-1, H35N09.t2, F57F5.7, F59C12.4, Y57G11B.4, ZK822.t1, Y39A1A.29, K01A11.6, Y67D2.t4, C54E10.t6, F12F6.11, 21ur-8889, clc-24, Y71D11A.7, K04A8.t2, F10C1.18, 21ur-2361, R04D3.t2, C04F2.t1, C02D4.t1, nhr-170, B0334.12, C14A11.9, F02D10.11, T22A3.t1,
C05E7.t3, T04C10.9, Y41D4B.6, Y39A1A.t1, Y38E10A.31, rpl-15, K03H6.9, ZK970.t4, 21ur-4616, C18A11.13, apb-1, F01G12.15, 21ur-12759, F28H6.9, sup-28, F32E10.10, Y59A8B.t4, K02C4.8, T03E6.t1, C27A12.t1, sls-2.1, C28G1.9, F10C1.16, C28A5.t2, C03B1.16,
Y43F8B.2, T21B4.19, paqr-1, Y57A10B.t1, LLC1.120, Y17D7C.3, C56G3.t1, 21ur-4515, F14B4.t1, T14G8.t1
